phosphoglycerate kinase activity
Candida albicans SC5314, Gene Ontology annotations

Catalysis of the reaction: 3-phospho-D-glycerate + ATP = 3-phospho-D-glyceroyl phosphate + ADP + H+.

Identifier: GO:0004618
Parent terms: is a kinase activity; is a phosphotransferase activity, carboxyl group as acceptor
Aspect: molecular function
Evidence codes: IBA biological aspect of ancestor

Genes annotated directly (1):
- PGK1 (phosphoglycerate kinase): enables, IBA
